Phenotype: inviable normal volume septated spheroid vegetative cell
Species: Schizosaccharomyces pombe
Database: PomBase single-locus phenotype annotations
Description: A cell morphology phenotype observed in the vegetative growth phase of the life cycle in which a cell is inviable, contains one or more septa, is shaped in the form of a spheroid, and has a normal volume.
Identifier: FYPO:0002193
Synonyms: inviable normal volume septated spheroid cell during vegetative growth; lethal; normal volume septated spheroid vegetative cell
Parent terms: is a normal volume vegetative cell; is a inviable vegetative cell, abnormal cell shape, normal cell size; is a spheroid cell; is a septated vegetative cell

Genes whose perturbation gives this phenotype (3):
- nak1 (PAK-like kinase Nak1): nak1delta (deletion, microscopy) PMID:15731009
- pla1 (mRNA cleavage and polyadenylation specificity factor poly(A) polymerase Pla1): pla1delta (deletion, microscopy) PMID:23697806
- pmo25 (mo25 family protein Pmo25): pmo25delta (deletion, microscopy) PMID:16096637; pmo25-35 (amino_acid_mutation, Not assayed or wild type, microscopy) PMID:16096637
